# Diltiazem hydrochloride

Organism: Homo sapiens
Source: DSigDB
Evidence: ChEMBL activity

Targets (1):
- EHMT2 (euchromatic histone lysine methyltransferase 2): Potency 3162.3 nM
